FENOLDOPAM MESYLATE
Homo sapiens, DGIdb

Targets (18):
- ADRA2A (adrenoceptor alpha 2A): TEND
- ADRA2B (adrenoceptor alpha 2B): TEND
- ADRA2C (adrenoceptor alpha 2C): TEND
- BLM (BLM RecQ like helicase): DTC
- CBX1 (chromobox 1): DTC
- CYP2D6 (cytochrome P450 family 2 subfamily D member 6 (gene/pseudogene)): DTC
- DRD1 (dopamine receptor D1): agonist; ChEMBL, DTC, GuideToPharmacology, TEND, TTD, TdgClinicalTrial
- DRD4 (dopamine receptor D4): agonist; GuideToPharmacology
- DRD5 (dopamine receptor D5): agonist; GuideToPharmacology, TEND, TdgClinicalTrial
- EHMT2 (euchromatic histone lysine methyltransferase 2): DTC
- GFER (growth factor, augmenter of liver regeneration): DTC
- HSD17B10 (hydroxysteroid 17-beta dehydrogenase 10): DTC
- KDM4A (lysine demethylase 4A): DTC
- KDM4E (lysine demethylase 4E): DTC
- RAD52 (RAD52 DNA repair protein): DTC
- RECQL (RecQ like helicase): DTC
- TAAR1 (trace amine associated receptor 1): DTC
- WRN (WRN RecQ like helicase): DTC
